Organism: Xenopus laevis
Source: Alliance of Genome Resources disease annotations
Evidence codes: IEA electronic annotation

Associated genes (4):
- ldlr.L (low density lipoprotein receptor L homeolog): implicated via orthology, IEA based on LDLR (Hsa)
- ldlr.S (low density lipoprotein receptor S homeolog): implicated via orthology, IEA based on LDLR (Hsa)
- tnf.L (tumor necrosis factor L homeolog): implicated via orthology, IEA based on TNF (Hsa)
- tnf.S (tumor necrosis factor S homeolog): implicated via orthology, IEA based on TNF (Hsa)

Disease: migraine without aura
A migraine that is characterized by migraine headaches that are not accompanied by an aura.
Identifier: DOID:12783
Synonyms: Common Migraine; Common Migraines; MGOA
Parent terms: is a migraine
